# CGS-13767

Organism: Homo sapiens
Source: Probes & Drugs

Targets (17):
- GABRA3 (gamma-aminobutyric acid type A receptor subunit alpha3): biochemical pActivity 8.4
- GABRG2 (gamma-aminobutyric acid type A receptor subunit gamma2): biochemical pActivity 8.4
- TSPO (translocator protein): biochemical pActivity 6.42
- GABRA2 (gamma-aminobutyric acid type A receptor subunit alpha2): biochemical pActivity 8.4
- GABRG3 (gamma-aminobutyric acid type A receptor subunit gamma3): biochemical pActivity 8.4
- GABRB3 (gamma-aminobutyric acid type A receptor subunit beta3): biochemical pActivity 8.4
- GABRA6 (gamma-aminobutyric acid type A receptor subunit alpha6): biochemical pActivity 8.4
- GABRA1 (gamma-aminobutyric acid type A receptor subunit alpha1): biochemical pActivity 8.4
- GABRG1 (gamma-aminobutyric acid type A receptor subunit gamma1): biochemical pActivity 8.4
- GABRE (gamma-aminobutyric acid type A receptor subunit epsilon): biochemical pActivity 8.4
- GABRA5 (gamma-aminobutyric acid type A receptor subunit alpha5): biochemical pActivity 8.4
- GABRD (gamma-aminobutyric acid type A receptor subunit delta): biochemical pActivity 8.4
- GABRQ (gamma-aminobutyric acid type A receptor subunit theta): biochemical pActivity 8.4
- GABRP (gamma-aminobutyric acid type A receptor subunit pi): biochemical pActivity 8.4
- GABRB2 (gamma-aminobutyric acid type A receptor subunit beta2): biochemical pActivity 8.4
- GABRB1 (gamma-aminobutyric acid type A receptor subunit beta1): biochemical pActivity 8.4
- GABRA4 (gamma-aminobutyric acid type A receptor subunit alpha4): biochemical pActivity 8.4
